HTR7 (Homo sapiens): relations recorded in curated interaction databases

HTR7 interacts with CUL3 (BioGRID) [PMID 22245496]; GPRASP1 (BIND/IntAct/BioGRID) [PMID 15086532]; GPRASP2 (BIND/IntAct/BioGRID/HPRD) [PMID 15086532]; MATR3 (IntAct/BioGRID) [PMID 30021884]; RHOBTB3 (BioGRID) [PMID 22245496].